Naive T(Th0) cell, Spleen
Mus musculus, CellMarker 2.0

Cell Ontology: CL:0000898
Papers: Transcriptome dynamics of CD4 + T cells during malaria maps gradual transit from effector to memory. Nature immunology 2020 (PMID 33046889) | A unified atlas of CD8 T cell dysfunctional states in cancer and infection. Molecular cell 2021 (PMID 33891860)
Tissue: Spleen
Condition: normal

Marker genes (4):
- Ccr7 (C-C motif chemokine receptor 7): experiment (PMID 33891860)
- Ccr9 (C-C motif chemokine receptor 9): experiment (PMID 33891860)
- Lef1 (lymphoid enhancer binding factor 1): experiment (PMID 33891860)
- Tcf7 (transcription factor 7, T cell specific): experiment (PMID 33891860)
